Organism: Saccharomyces cerevisiae S288C
Source: Alliance of Genome Resources disease annotations
Evidence codes: IEA electronic annotation

Associated genes (1):
- DAL1 (allantoinase): implicated via orthology, IEA based on DPYS (Hsa)

Disease: dihydropyrimidinase deficiency
A pyrimidine metabolic disorder characterized by a defect in the degradation of uracil and thymine resulting in elevated levels of 5,6-dihydrouracil and 5,6-dihydrothymine in urine that has material basis in homozygous or compound heterozygous mutation in the DPYS gene on chromosome 8q22.3.
Identifier: DOID:0111629
Synonyms: DIHYDROPYRIMIDINURIA; DPH deficiency; DPYSD; DPYS deficiency; DPYS-RELATED CONDITION; DPYS-RELATED DISORDERS
Parent terms: is a autosomal recessive disease; is a pyrimidine metabolic disorder
